Organism: Homo sapiens
Source: Enrichr library Rummagene kinases
Set type: gene sets mined from supplementary tables of open-access papers
Resource: https://rummagene.com/

Genes (33):
MC1R MECOM MED12 MKNK1 MET MAP4K3 MEN1 MAPKAP1 MAX MLH1 MMS19 MPL MB21D2 MCL1 MAP3K14 MSH4 BORCS8-MEF2B MSH3 MLH3 MERTK MRE11 MS4A1 MEF2B MDM2 MITF
MGA MAPK1 MAPK3 MDM4 MDH2 MDC1 MSH2 MGMT

Set: PMC10289641-medi-102-e34034-s001.pdf-0-MAP3K13 MAP3K13
Study: PMC10289641
